# ARIPIPRAZOLE LAUROXIL

Organism: Homo sapiens
Source: Probes & Drugs

Targets (6):
- ADRA1A (adrenoceptor alpha 1A): antagonist
- ADRA1B (adrenoceptor alpha 1B): antagonist
- DRD2 (dopamine receptor D2): partial agonist; drug target
- HRH1 (histamine receptor H1): antagonist
- HTR1A (5-hydroxytryptamine receptor 1A): partial agonist
- HTR2A (5-hydroxytryptamine receptor 2A): antagonist; drug target
